Organism: Schizosaccharomyces pombe
Source: PomBase single-locus phenotype annotations

Genes whose perturbation gives this phenotype (1):
- tbf1 (DNA-binding factor Trf1): tbf1delta (deletion, microscopy) PMID:19074598

Phenotype: abnormal cell cycle arrest in mitotic interphase before NETO
A cellular process phenotype in which the mitotic cell cycle is arrested during G2 phase, before new end take-off (NETO) has occurred, under conditions where arrest does not normally occur.
Identifier: FYPO:0002017
Synonyms: abnormal cell cycle arrest in interphase before NETO during mitotic cell cycle; abnormal cell cycle arrest in mitotic interphase before cell growth mode switching, monopolar to bipolar; abnormal cell cycle arrest in mitotic interphase before NETO during vegetative growth; abnormal cell cycle arrest in mitotic interphase before switch from monopolar to bipolar cell growth; abnormal mitotic cell cycle arrest in interphase before NETO
Parent terms: is a abnormal regulation of mitotic cell cycle; is a abnormal cell cycle arrest in mitotic interphase
